Organism: Homo sapiens
Source: miEAA, GO Annotations indirect mature

microRNAs (277):
hsa-miR-1305, hsa-miR-590-5p, hsa-miR-1260a, hsa-miR-124-3p, hsa-miR-4516, hsa-miR-302f, hsa-miR-939-3p, hsa-miR-6779-5p, hsa-miR-6079, hsa-miR-762, hsa-miR-6504-5p, hsa-miR-450a-2-3p, hsa-miR-663a, hsa-miR-3187-5p, hsa-miR-6828-5p, hsa-miR-421, hsa-miR-9-5p, hsa-miR-4272, hsa-miR-6860, hsa-miR-324-3p, hsa-miR-185-5p, hsa-miR-30a-5p, hsa-miR-6817-5p, hsa-let-7a-5p, hsa-miR-3165,
hsa-miR-3605-3p, hsa-miR-508-5p, hsa-miR-548aj-5p, hsa-miR-4434, hsa-miR-29b-1-5p, hsa-miR-21-5p, hsa-miR-192-5p, hsa-miR-1825, hsa-miR-23a-3p, hsa-miR-4312, hsa-miR-539-5p, hsa-miR-7161-3p, hsa-miR-145-5p, hsa-miR-520d-5p, hsa-miR-10a-3p, hsa-miR-192-3p, hsa-miR-3652, hsa-miR-5001-5p, hsa-miR-1224-3p, hsa-miR-509-3-5p, hsa-miR-4492, hsa-let-7c-5p, hsa-miR-22-3p, hsa-miR-19b-3p, hsa-miR-34b-3p,
hsa-miR-3150a-3p, hsa-miR-144-3p, hsa-miR-3064-5p, hsa-miR-26a-5p, hsa-miR-4778-5p, hsa-miR-10a-5p, hsa-miR-379-5p, hsa-miR-6791-5p, hsa-miR-670-5p, hsa-miR-301a-3p, hsa-miR-4497, hsa-miR-767-5p, hsa-miR-4732-3p, hsa-miR-143-3p, hsa-miR-7150, hsa-miR-24-3p, hsa-miR-2110, hsa-miR-4683, hsa-miR-26b-5p, hsa-miR-7847-3p, hsa-miR-345-3p, hsa-miR-6842-3p, hsa-miR-3117-5p, hsa-miR-1468-3p, hsa-let-7e-5p,
hsa-miR-363-3p, hsa-miR-125a-5p, hsa-miR-5703, hsa-miR-6510-5p, hsa-miR-6825-5p, hsa-miR-744-5p, hsa-miR-15b-5p, hsa-miR-148a-3p, hsa-miR-362-3p, hsa-miR-186-5p, hsa-miR-129-5p, hsa-miR-939-5p, hsa-miR-6880-5p, hsa-miR-2114-5p, hsa-miR-626, hsa-miR-4769-3p, hsa-miR-4746-5p, hsa-miR-6876-3p, hsa-miR-371a-5p, hsa-miR-4690-5p, hsa-miR-106a-5p, hsa-miR-378g, hsa-miR-199a-5p, hsa-miR-671-5p, hsa-miR-4498,
hsa-miR-7159-5p, hsa-miR-1207-5p, hsa-miR-326, hsa-miR-3175, hsa-miR-9-3p, hsa-miR-454-3p, hsa-miR-93-5p, hsa-miR-92a-1-5p, hsa-miR-214-3p, hsa-miR-6729-5p, hsa-miR-17-5p, hsa-miR-219b-3p, hsa-miR-1285-3p, hsa-miR-301b-3p, hsa-miR-4430, hsa-miR-1253, hsa-miR-3184-5p, hsa-miR-4486, hsa-miR-423-5p, hsa-miR-766-3p, hsa-miR-6870-3p, hsa-miR-149-3p, hsa-miR-98-5p, hsa-miR-96-5p, hsa-miR-500a-3p,
hsa-miR-148b-3p, hsa-miR-548f-5p, hsa-miR-193b-3p, hsa-miR-6893-5p, hsa-miR-6515-5p, hsa-miR-6729-3p, hsa-miR-3686, hsa-miR-4768-3p, hsa-miR-4446-3p, hsa-miR-4693-3p, hsa-miR-505-3p, hsa-miR-200b-3p, hsa-miR-4264, hsa-miR-155-5p, hsa-miR-139-5p, hsa-miR-4649-5p, hsa-miR-1471, hsa-miR-4793-3p, hsa-miR-329-3p, hsa-miR-4727-5p, hsa-miR-5589-5p, hsa-miR-375-3p, hsa-miR-542-3p, hsa-miR-137-3p, hsa-miR-574-3p,
hsa-miR-16-5p, hsa-miR-3182, hsa-miR-8063, hsa-miR-675-5p, hsa-miR-34c-5p, hsa-miR-6810-5p, hsa-miR-92a-3p, hsa-miR-3922-5p, hsa-miR-545-5p, hsa-miR-330-5p, hsa-miR-215-5p, hsa-miR-4449, hsa-miR-6813-5p, hsa-miR-185-3p, hsa-miR-4763-3p, hsa-miR-607, hsa-miR-1271-5p, hsa-miR-1229-3p, hsa-miR-4797-3p, hsa-miR-658, hsa-miR-1827, hsa-miR-122-5p, hsa-miR-4292, hsa-miR-3666, hsa-miR-152-3p,
hsa-miR-4308, hsa-miR-583, hsa-let-7b-5p, hsa-miR-32-5p, hsa-miR-548o-3p, hsa-miR-548aw, hsa-miR-92b-3p, hsa-miR-224-5p, hsa-miR-25-3p, hsa-miR-570-3p, hsa-miR-1249-5p, hsa-miR-5681a, hsa-miR-125b-5p, hsa-miR-4722-5p, hsa-miR-8485, hsa-miR-6779-3p, hsa-miR-888-5p, hsa-miR-1264, hsa-miR-8071, hsa-miR-4668-5p, hsa-miR-193a-3p, hsa-miR-4721, hsa-miR-200c-3p, hsa-miR-548g-5p, hsa-miR-4694-3p,
hsa-miR-4795-5p, hsa-miR-4480, hsa-miR-4679, hsa-miR-6857-5p, hsa-miR-612, hsa-miR-367-3p, hsa-miR-4488, hsa-miR-204-5p, hsa-miR-7113-3p, hsa-miR-130a-3p, hsa-miR-1323, hsa-miR-211-5p, hsa-miR-6774-5p, hsa-miR-449a, hsa-miR-543, hsa-miR-449b-5p, hsa-miR-4456, hsa-miR-4281, hsa-miR-199b-5p, hsa-miR-4505, hsa-miR-4715-3p, hsa-miR-182-5p, hsa-miR-548x-5p, hsa-miR-635, hsa-miR-30c-5p,
hsa-miR-3148, hsa-miR-422a, hsa-miR-5003-3p, hsa-miR-544a, hsa-miR-4282, hsa-miR-5195-3p, hsa-miR-203a-3p, hsa-miR-4319, hsa-miR-31-5p, hsa-miR-5588-3p, hsa-miR-135a-5p, hsa-miR-186-3p, hsa-miR-3613-3p, hsa-miR-200c-5p, hsa-miR-4736, hsa-miR-1260b, hsa-miR-138-5p, hsa-miR-6770-5p, hsa-miR-4295, hsa-miR-526b-5p, hsa-miR-6808-5p, hsa-miR-5093, hsa-miR-4696, hsa-miR-130b-3p, hsa-miR-25-5p,
hsa-miR-661, hsa-miR-3917, hsa-miR-6165, hsa-miR-4783-3p, hsa-miR-7703, hsa-miR-5589-3p, hsa-miR-6849-3p, hsa-miR-6797-5p, hsa-miR-5787, hsa-miR-410-3p, hsa-miR-4677-3p, hsa-miR-3677-3p, hsa-miR-6763-5p, hsa-miR-146a-5p, hsa-miR-7-5p, hsa-miR-633, hsa-miR-6085, hsa-miR-34a-5p, hsa-miR-29b-3p, hsa-miR-548au-3p, hsa-miR-1343-5p, hsa-miR-6507-5p, hsa-miR-940, hsa-miR-1228-5p, hsa-miR-524-5p,
hsa-miR-5189-5p, hsa-miR-4698

microRNA set: negative regulation of cell-cell adhesion (GO:0022408)
